Organism: Homo sapiens
Source: Enrichr library DisGeNET
Set type: genes associated with a disease
Resource: https://www.disgenet.org

Genes (216):
ELF3, MAPK3, STAT3, CDKN1B, OAT, YBX1, FGF18, AXIN2, IGFBP2, ERCC2, IGF2, HBHR, MAPK1, GSK3B, APC, SYP, MDM2, MMP9, CD34, HBB, MCM7, SSX1, IGF1R, REPS2, MDM4,
GAB1, KITLG, RNF19A, ABCB1, MIR10B, CAV1, MLH1, BCOR, TNFSF13B, HBG1, SOX2, TSPAN31, HBA2, PAEP, HEATR3, TLR3, MKI67, CDC123, PIAS4, PAX8, SSX2B, MAPK8, LBR, MIR17, CRK,
SAI1, ATRX, ERCC5, MIR206, PAX2, CDKN2A, SMARCA5, RASAL3, TNF, BCL2, DERL3, IL5, TNFSF13, FASLG, TBC1D25, SALL2, NCOA3, CDKN3, NFKB1, TLE1, EGFR, FZD10, SLC6A4, FGF8, SMARCA2,
IDO1, SNAI1, TP53, BCL6, SSX4, RBBP8, IL6, GLB1, NME1, MB, MTOR, NR4A3, KCNH8, BMP6, KCNIP4, SMARCB1, NQO1, PIK3CA, AKT1, PIK3CB, KLHL34, TFPI, ERBB2, MYCN, EPHB4,
VEGFA, NSF, S100A4, XRCC4, AIMP2, NES, MIR99B, HBA1, SHCBP1, MSLN, EP300, SYCP1, SYT1, POLDIP2, NUPR1, DVL3, RTEL1, CTAG1B, SS18, PMCH, ABCC1, MUC4, HBFQTL2, CDKN1A, ARMC9,
CCND1, RAC1, GRAP2, TERT, CSK, MIR183, SS18L1, HGF, PTPN1, MED1, VAMP3, KCNH4, PIK3CD, PRH1, SRC, SIRT2, BIRC5, CRABP1, SYVN1, MIR145, IGF1, MET, PWWP3B, SSX2, KIT,
NANS, RPL34, CX3CL1, CTNNB1, ELK1, PDGFRB, SLC12A3, EPHB2, F5, PROM1, SOX10, CXCR4, CD68, HMGA2, HLA-C, MMP2, FGF2, NGDN, ATF2, MTHFR, ENO2, PTEN, FGFR2, INHA, BIRC2,
MSH3, ALB, SIRT1, MAPK14, EGR1, EZH2, RASSF1, EZR, FXYD5, PLS3, PC, CLDN7, CD99, PDZD4, MIB1, VIM, DDIT3, ERG, CIB1, XIAP, CDH1, SLC3A1, PIK3CG, CTAG1A, FRMPD2,
MUC1, HPSE, CD38, CASP3, EWSR1, GDF6, MIR505, SLC12A9, AHSA1, MBD2, TNFSF10, HMGA1, MLLT10, ETFA, SNAP23, IL1B

Gene list: synovial sarcoma
